Set: Proteins Involved in Parkinson's Disease
Species: Homo sapiens
Database: Enrichr library Elsevier Pathway Collection
Set type: genes taking part in a curated pathway
Resource: http://www.transgene.ru/disease-pathways/

Genes (98):
- MAPT (microtubule associated protein tau)
- APAF1 (apoptotic peptidase activating factor 1)
- CYP2D6 (cytochrome P450 family 2 subfamily D member 6 (gene/pseudogene))
- GBA1 (glucosylceramidase beta 1)
- SNCB (synuclein beta)
- PRKCD (protein kinase C delta)
- HGF (hepatocyte growth factor)
- GDF5 (growth differentiation factor 5)
- PLK3 (polo like kinase 3)
- TNF (tumor necrosis factor)
- SOD1 (superoxide dismutase 1)
- ATXN2 (ataxin 2)
- NFE2L2 (NFE2 like bZIP transcription factor 2)
- PRKN (parkin RBR E3 ubiquitin protein ligase)
- TFAM (transcription factor A, mitochondrial)
- IGF1 (insulin like growth factor 1)
- AKT1 (AKT serine/threonine kinase 1)
- GRM5 (glutamate metabotropic receptor 5)
- DRD2 (dopamine receptor D2)
- NR4A2 (nuclear receptor subfamily 4 group A member 2)
- MSRA (methionine sulfoxide reductase A)
- GPR37 (G protein-coupled receptor 37)
- MPO (myeloperoxidase)
- DDIT4 (DNA damage inducible transcript 4)
- RGS9 (regulator of G protein signaling 9)
- HMOX1 (heme oxygenase 1)
- POLG (DNA polymerase gamma, catalytic subunit)
- LRRK2 (leucine rich repeat kinase 2)
- MAOA (monoamine oxidase A)
- PTGS2 (prostaglandin-endoperoxide synthase 2)
- HTR2C (5-hydroxytryptamine receptor 2C)
- CASP3 (caspase 3)
- PLK2 (polo like kinase 2)
- DRD3 (dopamine receptor D3)
- ADA (adenosine deaminase)
- FAS (Fas cell surface death receptor)
- ADORA2A (adenosine A2a receptor)
- MAPK8 (mitogen-activated protein kinase 8)
- MAOB (monoamine oxidase B)
- HMGCR (3-hydroxy-3-methylglutaryl-CoA reductase)
- GRM4 (glutamate metabotropic receptor 4)
- PARK7 (Parkinsonism associated deglycase)
- ATM (ATM serine/threonine kinase)
- EGF (epidermal growth factor)
- TGM2 (transglutaminase 2)
- NOS2 (nitric oxide synthase 2)
- PREP (prolyl endopeptidase)
- PARP1 (poly(ADP-ribose) polymerase 1)
- DRD1 (dopamine receptor D1)
- BDNF (brain derived neurotrophic factor)
- UCHL1 (ubiquitin C-terminal hydrolase L1)
- CDK5 (cyclin dependent kinase 5)
- BAG5 (BAG cochaperone 5)
- BAX (BCL2 associated X, apoptosis regulator)
- RNF41 (ring finger protein 41)
- CYP2E1 (cytochrome P450 family 2 subfamily E member 1)
- SNCA (synuclein alpha)
- TLR4 (toll like receptor 4)
- SLC18A2 (solute carrier family 18 member A2)
- TAC1 (tachykinin precursor 1)
- PACRG (parkin coregulated)
- HCRT (hypocretin neuropeptide precursor)
- ABCB1 (ATP binding cassette subfamily B member 1)
- HSPA1A (heat shock protein family A (Hsp70) member 1A)
- TH (tyrosine hydroxylase)
- TOR1A (torsin family 1 member A)
- PARK3 (Parkinson disease 3 (autosomal dominant, Lewy body))
- GDNF (glial cell derived neurotrophic factor)
- IL10 (interleukin 10)
- EIF2AK2 (eukaryotic translation initiation factor 2 alpha kinase 2)
- FOXA2 (forkhead box A2)
- STAT3 (signal transducer and activator of transcription 3)
- GSK3B (glycogen synthase kinase 3 beta)
- GAPDH (glyceraldehyde-3-phosphate dehydrogenase)
- JUN (Jun proto-oncogene, AP-1 transcription factor subunit)
- SNCG (synuclein gamma)
- IL1B (interleukin 1 beta)
- PENK (proenkephalin)
- BCL2L1 (BCL2 like 1)
- SLC6A3 (solute carrier family 6 member 3)
- PNOC (prepronociceptin)
- IL6 (interleukin 6)
- MMP3 (matrix metallopeptidase 3)
- PINK1 (PTEN induced kinase 1)
- GRK5 (G protein-coupled receptor kinase 5)
- ACE (angiotensin I converting enzyme)
- PITX3 (paired like homeodomain 3)
- SNCAIP (synuclein alpha interacting protein)
- GJA1 (gap junction protein alpha 1)
- HTR2A (5-hydroxytryptamine receptor 2A)
- LINGO1 (leucine rich repeat and Ig domain containing 1)
- APOE (apolipoprotein E)
- NRTN (neurturin)
- CD14 (CD14 molecule)
- HSP90AA1 (heat shock protein 90 alpha family class A member 1)
- GIGYF2 (GRB10 interacting GYF protein 2)
- COMT (catechol-O-methyltransferase)
- KLK6 (kallikrein related peptidase 6)
